cardiac left ventricle formation (GO:0003218)
Homo sapiens, miEAA, GO Annotations indirect mature

microRNAs (33):
- hsa-miR-4500
- hsa-let-7c-5p
- hsa-miR-335-5p
- hsa-miR-202-3p
- hsa-miR-877-5p
- hsa-miR-6831-5p
- hsa-let-7g-5p
- hsa-miR-3927-3p
- hsa-miR-4650-3p
- hsa-miR-499b-5p
- hsa-let-7i-5p
- hsa-miR-3150a-3p
- hsa-miR-296-3p
- hsa-let-7a-5p
- hsa-miR-4450
- hsa-miR-6763-5p
- hsa-miR-4736
- hsa-miR-6857-5p
- hsa-miR-2110
- hsa-let-7d-5p
- hsa-miR-4458
- hsa-miR-98-5p
- hsa-miR-92a-1-5p
- hsa-miR-1207-5p
- hsa-let-7f-5p
- hsa-miR-450a-2-3p
- hsa-miR-7150
- hsa-miR-4763-3p
- hsa-miR-4655-5p
- hsa-miR-196a-5p
- hsa-miR-6810-5p
- hsa-let-7b-5p
- hsa-let-7e-5p
